Organism: Homo sapiens
Source: PTMsigDB
Category: NetPath pathway sites

Proteins with sites that go up (20):
- PRKCD (protein kinase C delta): Y313 up; Y334 up
- MAPK14 (mitogen-activated protein kinase 14): T180 up; Y182 up
- AKT1 (AKT serine/threonine kinase 1): S473 up; T308 up
- CYBA (cytochrome b-245 alpha chain): T147 up
- RELA (RELA proto-oncogene, NF-kB subunit): S536 up
- MSN (moesin): T558 up
- STAT3 (signal transducer and activator of transcription 3): Y705 up
- RDX (radixin): T564 up
- AGER (advanced glycosylation end-product specific receptor): S391 up
- FOXO3 (forkhead box O3): T32 up
- SRC (SRC proto-oncogene, non-receptor tyrosine kinase): Y419 up
- MAPK3 (mitogen-activated protein kinase 3): T202 up; Y204 up
- PRKCA (protein kinase C alpha): S657 up
- CHUK (component of inhibitor of nuclear factor kappa B kinase complex): S176 up; S180 up
- IKBKB (inhibitor of nuclear factor kappa B kinase subunit beta): S177 up; S181 up
- SHC1 (SHC adaptor protein 1): S36 up
- MAPK8 (mitogen-activated protein kinase 8): T183 up; Y185 up
- NFKBIA (NFKB inhibitor alpha): S32 up
- MAPK9 (mitogen-activated protein kinase 9): T183 up; Y185 up
- MAPK1 (mitogen-activated protein kinase 1): T185 up; Y187 up

Proteins with sites that go down (1):
- PTK2 (protein tyrosine kinase 2): Y397 down

Signature: AGE RAGE PATHWAY
